Organism: Homo sapiens
Source: DisGeNET, all sources
Class: Disease or Syndrome

Score 0.1 to 0.3 (1):
- FBN1 (fibrillin 1)

Score below 0.1, mostly text-mined (24):
- PTH (parathyroid hormone)
- FGF23 (fibroblast growth factor 23)
- ALB (albumin)
- ACE (angiotensin I converting enzyme)
- PRKD1 (protein kinase D1)
- AGT (angiotensinogen)
- AHR (aryl hydrocarbon receptor)
- CLU (clusterin)
- ICAM1 (intercellular adhesion molecule 1)
- LCN2 (lipocalin 2)
- MAS1 (MAS1 proto-oncogene, G protein-coupled receptor)
- MGP (matrix Gla protein)
- PKD1 (polycystin 1, transient receptor potential channel interacting)
- PKD2 (polycystin 2, transient receptor potential cation channel)
- REN (renin)
- VCAM1 (vascular cell adhesion molecule 1)
- VDR (vitamin D receptor)
- KL (klotho)
- ADIPOQ (adiponectin, C1Q and collagen domain containing)
- ABCG2 (ATP binding cassette subfamily G member 2 (JR blood group))
- RAPGEF5 (Rap guanine nucleotide exchange factor 5)
- SOST (sclerostin)
- APOM (apolipoprotein M)
- ACE2 (angiotensin converting enzyme 2)

Disease: Chronic kidney disease stage 3
UMLS: C2316787
